Phenotype: Cartilaginous ossification of nose
Species: Homo sapiens
Database: Human Phenotype Ontology gene annotations
Identifier: HP:0005275
Synonyms: Cartilaginous nasal ossification
Parent terms: is a Abnormal morphology of the nasal alae

Genes with this phenotype in their diseases (1):
- MGP (matrix Gla protein): Keutel syndrome (OMIM:245150)
